# PTPLAD1

Organism: Homo sapiens
Source: Harmonizome dataset Pathway Commons Protein-Protein Interactions
Set type: interacting protein
Association: protein-protein associations from low-throughput or high-throughput protein-protein interaction data
Measurement: association by data aggregation

3-hydroxyacyl-CoA dehydratase 3.  (NCBI Entrez Gene Database, 51495)

Genes (1812):
AAK1, AAMP, ABCD3, ABCE1, ABHD10, ABHD12, ABLIM3, ACACA, ACADM, ACAT1, ACLY, ACOT8, ACOT9, ACOX1, ACSL1, ACSL3, ACSL4, ACSL5, ACTA1, ACTA2, ACTB, ACTBL2, ACTC1, ACTG1, ACTN1,
ACTN4, ACTR1B, ACTR2, ACTR3, ADD3, ADRM1, AFG3L2, AGBL1, AGER, AGK, AGL, AGO1, AGO2, AGO3, AGPS, AHCY, AHNAK, AHSA1, AIFM1, AIMP1, AIMP2, AKAP1, AKAP8, AKAP8L, ALB,
ALDH1B1, ALDH2, ALDH3A2, ALDH8A1, ALDH9A1, ALDOC, ALG1, ALG3, ALKBH7, ALYREF, AMPD1, ANK2, ANKFY1, ANP32A, ANXA1, ANXA2, ANXA4, ANXA7, AP1G1, AP1G2, AP2A1, AP2B1, AP2M1, AP3B1, API5,
APMAP, APOBEC3B, ARAP1, ARCN1, ARF1, ARFGEF1, ARFGEF2, ARG1, ARHGAP12, ARHGAP20, ARHGEF6, ARHGEF7, ARL8A, ARL8B, ARPC1A, ARSB, ASAH1, ASAP1, ASAP2, ASPH, ATAD3A, ATAD3B, ATG16L1, ATG3, ATG4A,
ATG4B, ATG7, ATL3, ATP1A1, ATP1A2, ATP1B3, ATP2A2, ATP2A3, ATP2B1, ATP2B4, ATP5F1A, ATP5F1B, ATP5F1C, ATP5F1D, ATP5MF, ATP5MG, ATP5MK, ATP5PB, ATP5PD, ATP5PF, ATP5PO, ATP6V1G2, ATP9A, ATR, ATXN10,
ATXN2L, AUH, AUP1, AURKA, AURKB, AZGP1, AZI2, B3GNT1, BAG2, BAG4, BAX, BCAP31, BCAS2, BCKDHA, BCL2L2-PABPN1, BCLAF1, BCR, BEND5, BLOC1S5, BMI1, BMP2K, BMS1, BRF2, BRI3BP, BRIX1,
BSG, BUB3, BUD13, BYSL, BZW1, BZW2, C18orf32, C19orf53, C1QBP, C3, C8orf33, CAD, CALCOCO2, CALM1, CALML5, CALR, CALU, CAMK1D, CAMK2D, CAMK2G, CAMKK2, CAND1, CANX, CAPRIN1, CAPZB,
CARM1, CASP4, CAT, CAVIN1, CAVIN3, CBL, CBLB, CBR3, CBS, CCAR1, CCDC124, CCDC47, CCDC85C, CCDC86, CCNC, CCT2, CCT3, CCT4, CCT5, CCT6A, CCT7, CCT8, CD2AP, CDC37, CDC42,
CDC42EP1, CDC45, CDC5L, CDIPT, CDK19, CDK2, CDK2AP1, CDK3, CDK4, CDSN, CEP78, CEPT1, CERS1, CFL1, CFTR, CHCHD1, CHCHD3, CHCHD6, CHD3, CHD4, CHEK1, CHLSN, CHMP2A, CHP1, CHTOP,
CILK1, CIP2A, CIRBP, CIZ1, CKAP4, CKAP5, CKB, CLCC1, CLIC1, CLINT1, CLN3, CLN6, CLPB, CLPP, CLPTM1, CLPX, CLTA, CLTC, CLTCL1, CNN3, CNP, COA6, COMT, COPA, COPB1,
COPB2, COPE, COPG2, COQ8A, COX11, COX17, COX4I1, COX5A, COX6C, COXFA4, CPSF1, CPSF2, CPSF6, CPSF7, CPT1A, CPT2, CRKL, CRNN, CSDE1, CSE1L, CSK, CSNK1A1, CSNK2A1, CSNK2A2, CSRP1,
CSTA, CSTB, CSTF1, CSTF3, CTCF, CTNNA1, CTNNB1, CTNND1, CTPS1, CTSA, CTSD, CTTN, CUL3, CYB5B, CYB5R3, CYFIP1, CYFIP2, CYP2C8, CYP4Z2P, CYP51A1, DAD1, DAP3, DARS1, DAZAP1, DBN1,
DCD, DDB1, DDOST, DDR1, DDRGK1, DDX1, DDX17, DDX18, DDX20, DDX21, DDX23, DDX24, DDX27, DDX28, DDX3X, DDX3Y, DDX47, DDX5, DDX50, DDX51, DDX54, DDX56, DDX6, DECR1, DEK,
DENND3, DGAT2L7P, DHCR24, DHCR7, DHRS7, DHRS7B, DHX15, DHX16, DHX30, DHX36, DHX57, DHX8, DHX9, DIAPH1, DIP2B, DIS3, DKC1, DLAT, DLD, DLST, DNAAF4, DNAH2, DNAJA1, DNAJA2, DNAJA4,
DNAJB1, DNAJB11, DNAJB12, DNAJB2, DNAJB6, DNAJB8, DNAJC10, DNAJC11, DNAJC13, DNAJC7, DNAJC9, DNM1, DNM2, DNM3, DOCK4, DOCK5, DOCK7, DOK1, DOK7, DPF2, DPM1, DPM3, DPY30, DRG1, DSC1,
DSC2, DSG1, DSG4, DSP, DTX3L, DUT, DYNC1H1, DYNC1I2, DYNC1LI1, DYNC1LI2, DYNLL1, DYRK1B, EBNA1BP2, ECH1, ECPAS, EEF1A1, EEF1A2, EEF1B2, EEF1D, EEF1E1, EEF1G, EEF2, EFTUD2, EGFR, EHHADH,
EIF2AK2, EIF2S1, EIF2S2, EIF2S3, EIF3A, EIF3B, EIF3C, EIF3D, EIF3E, EIF3F, EIF3G, EIF3H, EIF3I, EIF3K, EIF3L, EIF3M, EIF4A1, EIF4B, EIF4G1, EIF4G3, EIF4H, EIF5A, EIF5A2, EIF6, ELAVL1,
ELMO2, ELOB, ELOC, EMC1, EMD, EMG1, EMILIN3, ENDOD1, ENO1, ENO2, ENPP1, EP400, EPB41L1, EPB41L5, EPDR1, EPHX1, EPPK1, EPRS1, EPS15L1, ERBB2, ERH, ERLEC1, ERLIN2, ERP44, ERRFI1,
ESF1, ESR1, ESYT1, ESYT2, EWSR1, EXOSC1, EXOSC10, EXOSC2, EXOSC3, EXOSC4, EXOSC5, EXOSC6, EXOSC9, EZR, F7, F8, FAF2, FAM120A, FAM162A, FAM186B, FAM91A1, FANCD2, FANCI, FAR1, FARSA,
FASN, FASTKD2, FAU, FBL, FBXL2, FBXO22, FDFT1, FER, FGD6, FGFBP1, FIP1L1, FKBP8, FLCN, FLG2, FLII, FLNA, FLNB, FLNC, FLOT1, FMR1, FNIP1, FOXK1, FOXK2, FRS2, FTO,
FTSJ3, FUBP1, FUBP3, FUNDC1, FUS, FXR1, FYCO1, G3BP1, G3BP2, GAB1, GAB2, GABARAP, GABARAPL1, GABARAPL2, GAK, GANAB, GAPDH, GAR1, GAREM1, GAREM2, GARS1, GART, GATAD2A, GCDH, GCN1,
GDI1, GDPD1, GEMIN4, GEMIN5, GFAP, GFPT1, GID8, GIGYF1, GIT1, GLA, GLG1, GLUD1, GLYR1, GM2A, GMDS, GMPPA, GMPS, GNB1, GNB2, GNB3, GNB4, GNL2, GNL3, GNPAT, GOLGA2,
GOLGB1, GPAT4, GPATCH4, GPC4, GPC6, GPI, GPRC5A, GRB2, GRSF1, GRWD1, GSK3A, GSK3B, GSN, GSTP1, GTF2I, GTF3C1, GTF3C2, GTF3C3, GTF3C4, GTF3C5, GTF3C6, GTPBP10, GTPBP4, GUCY2F, GYG1,
GYS1, H1-0, H1-1, H1-10, H1-2, H1-3, H1-5, H2AC19, H2AC4, H2AX, H2AZ2, H2BC13, H2BC21, H2BC3, H4C6, HADHA, HADHB, HARS2, HAT1, HAX1, HDAC1, HDAC2, HDAC6, HDLBP, HEATR1,
HECTD1, HECW2, HELLS, HEXIM1, HGS, HIGD1A, HK1, HLA-B, HLA-C, HLA-H, HM13, HMGB1, HMGB2, HNRNPA0, HNRNPA1, HNRNPA1L2, HNRNPA2B1, HNRNPA3, HNRNPAB, HNRNPC, HNRNPCL1, HNRNPD, HNRNPDL, HNRNPF, HNRNPH1,
HNRNPH2, HNRNPH3, HNRNPK, HNRNPL, HNRNPM, HNRNPR, HNRNPU, HNRNPUL1, HNRNPUL2, HP1BP3, HPRT1, HPSE, HRNR, HSD17B10, HSD17B12, HSD17B4, HSDL2, HSP90AA1, HSP90AA2P, HSP90AB1, HSP90AB2P, HSP90B1, HSPA1B, HSPA1L, HSPA4,
HSPA4L, HSPA5, HSPA6, HSPA7, HSPA8, HSPA9, HSPB1, HSPBP1, HSPD1, HSPE1, HSPH1, HUNK, HUWE1, HYOU1, IARS1, IDS, IFI16, IFIH1, IGF2BP1, IGF2BP2, IGF2BP3, IGHA1, IGHG2, IGHM, IGKC,
IGKV1-5, IKBKE, ILF2, ILF3, IMMT, IMP3, IMPDH2, INA, INPPL1, INTS1, IPO5, IPO7, IPO8, IQCB1, IQGAP1, IQGAP2, IQGAP3, IQSEC1, IRAK1, IRGQ, IRS1, IRS2, IRS4, JCAD, JUP,
KARS1, KBTBD6, KCNH2, KCTD12, KDELR2, KEAP1, KHDRBS1, KHSRP, KIF2A, KIRREL1, KLHDC2, KLHL12, KPNA2, KPNB1, KRT1, KRT10, KRT13, KRT14, KRT15, KRT16, KRT17, KRT18, KRT19, KRT2, KRT24,
KRT27, KRT3, KRT31, KRT33B, KRT35, KRT4, KRT5, KRT6A, KRT6B, KRT6C, KRT7, KRT71, KRT73, KRT75, KRT76, KRT77, KRT78, KRT8, KRT80, KRT82, KRT85, KRT9, KRTCAP2, KTN1, KYAT3,
LACTB, LAD1, LAGE3, LAMA5, LAMB2, LAMP1, LANCL1, LARP1, LARP4, LARP4B, LARP7, LARS1, LAS1L, LBR, LDHA, LDHAL6A, LDHB, LETM1, LETM2, LGALS3BP, LGALS7B, LGMN, LGR4, LIMA1, LIN7A,
LIN7C, LLGL1, LMAN1, LMAN2, LMBR1, LMNA, LMNB1, LMNB2, LPCAT1, LRPPRC, LRRC15, LRRC47, LRRC59, LRRK2, LSG1, LSM2, LSM3, LSM6, LSM7, LSR, LTV1, LUC7L2, LUC7L3, LUZP2, LYAR,
LYN, LYPLAL1, LYZ, LZTR1, LZTS2, M6PR, MAD2L1, MAGED1, MAGED2, MAGT1, MAIP1, MAP1A, MAP1B, MAP1LC3A, MAP1S, MAP3K11, MAP4, MAP4K3, MAP4K5, MAP7D1, MAPK14, MAPK8, MAPKAPK2, MARCKS, MARK2,
MARK3, MARK4, MARS1, MARVELD2, MAT2A, MATR3, MBD3, MCCC2, MCM2, MCM3, MCM4, MCM5, MCM6, MCM7, MDH2, MDN1, ME2, MED12, MED13, MED13L, MED14, MED15, MED16, MED17, MED20,
MED23, MED24, MED25, MED26, MED27, MED29, MED4, MED8, MED9, MELK, MGME1, MGST1, MICOS13, MICU1, MICU2, MIDEAS, MIF, MIOS, MKI67, MLEC, MLF2, MLLT11, MMS19, MOGS, MON2,
MOV10, MPG, MPHOSPH10, MPP2, MRE11, MRM1, MRPL11, MRPL12, MRPL15, MRPL18, MRPL38, MRPL40, MRPL41, MRPL48, MRPL9, MRPS11, MRPS12, MRPS14, MRPS15, MRPS16, MRPS17, MRPS18B, MRPS2, MRPS22, MRPS23,
MRPS26, MRPS27, MRPS28, MRPS31, MRPS34, MRPS35, MRPS7, MRPS9, MSH2, MSH5, MSH6, MTA1, MTA2, MTAP, MTDH, MTFMT, MTHFD1, MTHFD1L, MTHFD2, MTPN, MTREX, MTX1, MVP, MYBBP1A, MYCBP,
MYCBP2, MYH14, MYH9, MYL1, MYL6, MYL6B, MYO1B, MYO1C, MYO1D, MYO6, NAA38, NACA, NAP1L1, NAP1L4, NARS1, NARS2, NAT1, NAT10, NBR1, NCAPD3, NCBP1, NCCRP1, NCKAP1, NCLN, NCOA5,
NCOA7, NDUFA13, NDUFA5, NDUFA8, NDUFAF3, NDUFAF4, NDUFB4, NDUFS2, NDUFS3, NDUFS7, NEDD4, NEFM, NEK1, NEK6, NEK9, NELFE, NFKB1, NGLY1, NIF3L1, NIP7, NIPSNAP1, NIPSNAP2, NISCH, NKRF, NLRX1,
NME1, NOA1, NOC2L, NOC3L, NOC4L, NOLC1, NOM1, NOMO1, NOMO2, NOMO3, NONO, NOP14, NOP16, NOP2, NOP53, NOP56, NOP58, NOP9, NOS2, NPM1, NQO2, NRF1, NSDHL, NSMAF, NSUN2,
NSUN4, NTPCR, NUAK1, NUCLEOLIN, NUDT1, NUDT16L1, NUDT21, NUMA1, NUP107, NUP133, NUP153, NUP160, NUP205, NUP210, NUP214, NUP88, NUP93, NXF1, OAT, ODR4, OSBPL8, OSGEP, P4HB, PABPC1, PABPC4,
PABPN1, PACS1, PAICS, PAIP2, PARP1, PARS2, PCBD1, PCBP1, PCBP2, PCMT1, PCNA, PCYOX1, PDCD6, PDCD6IP, PDHB, PDIA3, PDIA4, PDIA6, PDPK1, PDXK, PEBP1, PEF1, PELO, PELP1, PES1,
PEX19, PFKP, PFN1, PFN2, PGAM2, PGAM5, PGK1, PGM3, PGRMC1, PGRMC2, PHB1, PHB2, PHF5A, PHGDH, PI4KA, PIGK, PIK3AP1, PIK3C2B, PIK3CA, PIK3CB, PIK3R1, PIK3R2, PIK3R3, PIKFYVE, PIM1,
PIP, PIP4K2A, PKDREJ, PKM, PKN1, PKN2, PKP1, PKP2, PKP3, PLCD3, PLCG1, PLEC, PLK1, PLOD1, PLOD3, PLRG1, PLS3, PNKD, PNO1, PNPLA6, POF1B, POFUT2, POLD1, POLDIP2, POLDIP3,
POLR1A, POLR1C, POLR1G, POLR2A, POLR2B, POLR2C, POLR2E, POLR2H, POLR2I, POLR3C, POLRMT, POP1, PPA1, PPAN, PPIA, PPL, PPM1B, PPP1CA, PPP1CC, PPP1R10, PPP1R12A, PPP2CA, PPP2CB, PPP2R1A, PPP2R1B,
PPP2R2B, PPP2R5C, PPP2R5E, PPP3CB, PPP5C, PPP6C, PPP6R3, PPT1, PRDX1, PRDX2, PRDX3, PRDX4, PRDX6, PRH2, PRKAA1, PRKAA2, PRKAB1, PRKAB2, PRKACA, PRKAG1, PRKAG2, PRKAR2A, PRKCA, PRKCD, PRKCI,
PRKCSH, PRKCZ, PRKDC, PRMT1, PRMT5, PRP4K, PRPF19, PRPF3, PRPF31, PRPF38B, PRPF39, PRPF4, PRPF6, PRPF8, PRPH, PRRC2C, PSIP1, PSMA2, PSMA4, PSMA6, PSMA7, PSMB1, PSMB2, PSMB4, PSMB5,
PSMC1, PSMC2, PSMC3, PSMC4, PSMC5, PSMC6, PSMD1, PSMD11, PSMD12, PSMD13, PSMD2, PSMD3, PSMD4, PSMD5, PSMD6, PSME3, PSPC1, PSTPIP2, PTBP1, PTCD3, PTGES2, PTGS2, PTK2B, PTOV1, PTP4A3,
PTPN1, PTPN11, PTPN12, PTPN18, PTPRJ, PTRH2, PUF60, PUM3, PURA, PUS1, PWP1, PYCR1, PYCR2, PYCR3, PYGB, PYGL, QARS, QPCT, RAB10, RAB11A, RAB11FIP5, RAB14, RAB15, RAB18, RAB1A,
RAB1B, RAB21, RAB2A, RAB33B, RAB39A, RAB3GAP1, RAB3GAP2, RAB4A, RAB5B, RAB5C, RAB5IF, RAB6A, RAB7A, RAB8A, RABGAP1, RAC1, RACK1, RAD23A, RAD23B, RAD54L2, RADIL, RAE1, RAI14, RAN, RANBP1,
RANBP2, RANBP6, RANBP9, RANGAP1, RARS1, RASSF1, RASSF5, RBBP4, RBBP6, RBBP7, RBM12B, RBM14, RBM15, RBM15B, RBM17, RBM19, RBM22, RBM26, RBM27, RBM28, RBM3, RBM34, RBM39, RBM42, RBM4B,
RBMX, RBMXL2, RCBTB1, RCC2, RCN2, RDH11, RDH13, RDX, RER1, RFC1, RFC2, RFC3, RFC4, RFC5, RFT1, RGS7, RHBDD2, RHOC, RNMT, RNPS1, RO60, RPF2, RPL10, RPL10A, RPL10L,
RPL11, RPL12, RPL13, RPL13A, RPL14, RPL15, RPL17, RPL18, RPL18A, RPL19, RPL21, RPL22, RPL23, RPL23A, RPL24, RPL26, RPL26L1, RPL27, RPL27A, RPL28, RPL29, RPL3, RPL30, RPL31, RPL32,
RPL34, RPL35, RPL35A, RPL36, RPL36A, RPL36AL, RPL37A, RPL38, RPL4, RPL5, RPL6, RPL7, RPL7A, RPL7L1, RPL8, RPLP0, RPLP1, RPLP2, RPN1, RPN2, RPS10, RPS11, RPS12, RPS13, RPS14,
RPS15, RPS15A, RPS16, RPS17, RPS18, RPS19, RPS2, RPS20, RPS21, RPS23, RPS24, RPS25, RPS26, RPS27, RPS28, RPS29, RPS3, RPS3A, RPS4X, RPS4Y1, RPS5, RPS6, RPS6KA1, RPS6KA3, RPS6KA4,
RPS6KA6, RPS7, RPS8, RPS9, RPSA, RPTN, RRBP1, RRP1, RRP12, RRP1B, RRS1, RSL1D1, RSRC2, RTCA, RTCB, RTN4, RTRAF, RUVBL1, RUVBL2, S100A10, S100A11, S100A14, S100A16, S100A7, S100A8,
S100A9, SACM1L, SAFB, SAFB2, SAMHD1, SARS2, SART1, SAV1, SCAMP3, SCCPDH, SCFD1, SCO2, SCYL2, SDAD1, SDF2L1, SDF4, SDHA, SDHB, SEC22B, SEC23A, SEC23B, SEC24A, SEC24B, SEC24C, SEC61A1,
SEC61B, SEC62, SEL1L, SENP3, SERBP1, SERINC3, SERPINB13, SERPINB2, SERPINB3, SERPINB4, SERPINH1, SET, SF3A1, SF3B1, SF3B2, SF3B3, SF3B4, SF3B5, SFN, SFPQ, SFXN1, SGPL1, SH2D5, SH3PXD2A, SH3PXD2B,
SHC1, SHOC2, SIK2, SIK3, SIPA1L1, SIRPA, SKP1, SLAIN2, SLC16A1, SLC1A3, SLC1A5, SLC25A1, SLC25A10, SLC25A11, SLC25A12, SLC25A13, SLC25A18, SLC25A19, SLC25A21, SLC25A22, SLC25A3, SLC25A33, SLC25A4, SLC25A5, SLC25A6,
SLC27A2, SLC2A1, SLC37A4, SLC39A7, SLC3A2, SLC7A5, SLFN5, SLIRP, SLK, SLTM, SMAP1, SMARCA4, SMARCB1, SMARCC1, SMARCC2, SMC1A, SMC3, SMC4, SND1, SNRNP200, SNRNP27, SNRNP70, SNRPA, SNRPA1, SNRPB,
SNRPB2, SNRPC, SNRPD1, SNRPD2, SNRPD3, SNRPE, SNRPF, SNRPG, SNTB2, SNU13, SNW1, SNX18, SOS1, SOS2, SOX15, SPAG5, SPCS2, SPCS3, SPINDOC, SPR, SPTAN1, SPTBN1, SPTBN4, SPTLC1, SPTLC2,
SQSTM1, SREK1, SRP14, SRP68, SRP72, SRP9, SRPK1, SRPK2, SRPRA, SRPRB, SRPX, SRRM1, SRRM2, SRRT, SRSF1, SRSF10, SRSF11, SRSF2, SRSF3, SRSF4, SRSF5, SRSF6, SRSF7, SRSF9, SSB,
SSBP1, SSR1, SSR3, SSR4, ST13, ST6GAL2, STAMBP, STAT1, STAT2, STAT3, STAU1, STBD1, STIP1, STK10, STK3, STK4, STOML2, STRAP, STRBP, STT3A, STT3B, STUB1, SUB1, SUCLA2, SUPT16H,
SURF4, SV2A, SYK, SYNCRIP, SYNE1, SYNGR1, SYNJ1, SYNJ2BP, TAB1, TAF15, TAGLN2, TANK, TARDBP, TARS2, TBC1D15, TBC1D2B, TBCD, TBK1, TBKBP1, TBL2, TCEAL2, TCOF1, TCP1, TEC, TECR,
TEFM, TENM3, TEX10, TF, TFAM, TFB2M, TFG, TFRC, TGM1, TGM3, THBS1, THEM6, THOC1, THOC2, THOC6, THRAP3, TIA1, TIAL1, TIMM10, TIMM13, TIMM21, TIMM23, TIMM50, TIMM8A, TIMM8B,
TIMMDC1, TJP1, TM9SF2, TM9SF4, TMBIM4, TMC1, TMED10, TMED2, TMED9, TMEM109, TMEM160, TMEM161A, TMEM205, TMEM214, TMEM33, TMEM38B, TMLHE, TMPO, TMX1, TNFAIP2, TNFRSF1B, TNIK, TNK1, TNK2, TNPO1,
TNPO2, TNPO3, TNRC6B, TNS2, TOMM22, TOMM70, TOP1, TOP2A, TOP2B, TOR1AIP1, TOX4, TP53, TP53BP1, TP53TG1, TPI1, TPR, TRA2A, TRAFD1, TRAP1, TRIM21, TRIM28, TRIM29, TRIM41, TRIM45, TRIP12,
TRIP13, TRMT112, TRMT6, TRMT61A, TRMT61B, TSC22D1, TSG101, TSLIG3A, TSLIG3B, TSPAN17, TSR1, TSR2, TTBK2, TTC1, TTC7A, TTI1, TTYH2, TUBA1A, TUBA1B, TUBA1C, TUBA3C, TUBA4A, TUBB, TUBB1, TUBB2A,
TUBB2B, TUBB3, TUBB4A, TUBB4B, TUBB6, TUBG1, TUFM, TUT4, TWNK, TXN, U2AF1, U2AF2, U2SURP, UBA5, UBA52, UBAP2L, UBASH3B, UBB, UBC, UBE2C, UBE2L3, UBE2S, UBE3C, UBL4A, UBTF,
UFL1, UGGT1, ULK3, UNC45A, UNC80, UPF1, UQCRC1, UQCRC2, USP10, USP39, USP7, UTP14A, UTP18, UTP23, UTP3, VAC14, VAMP3, VAPA, VAPB, VAT1, VAV3, VCP, VDAC1, VDAC2, VIM,
VPS13D, VPS4A, VSIG8, VTI1A, VTN, WASF1, WASF2, WASL, WBP2, WDFY3, WDR11, WDR18, WDR36, WDR43, WDR44, WDR45B, WDR5, WDR6, WDR62, WDR77, WIPF1, WIPF2, WIPF3, WRNIP1, XPO1,
XPO5, XPOT, XRCC5, XRCC6, XRN2, YAE1, YBEY, YBX1, YBX3, YLPM1, YME1L1, YTHDC2, YTHDF2, YWHAB, YWHAE, YWHAG, YWHAH, YWHAQ, YWHAZ, ZC3H11A, ZC3H15, ZC3H18, ZC3H4, ZC3HAV1, ZC3HAV1L,
ZCCHC3, ZCCHC8, ZFP91, ZFR, ZMPSTE24, ZNF185, ZNF326, ZNF510, ZNF512B, ZNF638, ZNF787, ZNG1F

Link: http://www.ncbi.nlm.nih.gov/gene/51495
